Organism: Homo sapiens
Source: Gene Ontology annotations
Aspect: biological process
Evidence codes: IDA direct assay; IEA electronic annotation; IMP mutant phenotype; ISS sequence or structural similarity; NAS non-traceable author statement

Genes annotated directly (16):
- BCL2 (BCL2 apoptosis regulator): acts upstream of or within, IDA PMID:1373874
- CD19 (CD19 molecule): involved in, ISS
- CD40 (CD40 molecule): involved in, NAS PMID:8605945
- CD40LG (CD40 ligand): involved in, IDA PMID:8605945
- CD70 (CD70 molecule): involved in, IMP PMID:28011864
- CR2 (complement C3d receptor 2): involved in, IDA PMID:2995485
- CTPS1 (CTP synthase 1): involved in, IMP PMID:24870241
- HSPD1 (heat shock protein family D (Hsp60) member 1): involved in, IDA PMID:16148103
- IFNB1 (interferon beta 1): involved in, NAS PMID:3135963
- IGHE (immunoglobulin heavy constant epsilon): involved in, IDA PMID:8976175
- IL10 (interleukin 10): involved in, NAS PMID:8228801
- LYN (LYN proto-oncogene, Src family tyrosine kinase): involved in, ISS
- MEF2C (myocyte enhancer factor 2C): involved in, ISS
- MS4A1 (membrane spanning 4-domains A1): involved in, NAS PMID:2448768
- NFKBIZ (NFKB inhibitor zeta): involved in, IEA
- RASGRP1 (RAS guanyl releasing protein 1): involved in, IMP PMID:27776107

Genes annotated directly: involved in, ISS; IEA (5):
- CD180 (CD180 molecule)
- CD79A (CD79a molecule)
- PCYT1A (phosphate cytidylyltransferase 1A, choline)
- PTPRC (protein tyrosine phosphatase receptor type C)
- VAV1 (vav guanine nucleotide exchange factor 1)

Further genes annotated to more specific terms (1):
GAPT

GO term: B cell proliferation
The expansion of a B cell population by cell division. Follows B cell activation.
Identifier: GO:0042100
Synonyms: B lymphocyte proliferation; B-cell proliferation; B-lymphocyte proliferation
Parent terms: is a B cell activation; is a lymphocyte proliferation
Child terms with annotated genes: B cell proliferation involved in immune response (3)
